# GO0000289 nuclear transcribed mrna poly a tail shortening

Organism: Mus musculus
Source: miEAA, miRWalk GO mature

microRNAs (1):
- mmu-miR-29a-3p
